# regulation of bile acid metabolic process

Organism: Homo sapiens
Source: miEAA, miRPathDB GO Biological process mature

microRNAs (2):
hsa-miR-138-5p, hsa-miR-199b-5p
